Familial Hypobetalipoproteinemia
Homo sapiens, Harmonizome dataset DisGeNET Gene-Disease Associations

Link: https://www.disgenet.org/browser/0/1/0/C1862596
Set type: disease
Association: gene-disease associations curated from genetic association studies
Measurement: genetic association by data aggregation from genome-wide association and other genetic association studies

Genes (12):
ANGPTL3 APOB APOC2 APOE EFNA5 LPA MT1B MTTP NPC1L1 PCSK9 PLA2G7 TYRP1
